Organism: Xenopus laevis
Source: Xenbase phenotype annotations

Genes whose perturbation gives this phenotype (2):
- fzd7.L (frizzled class receptor 7 L homeolog): morpholino injection PMID:23562607
- fzd7.S (frizzled class receptor 7 S homeolog): morpholino injection PMID:23562607

Phenotype: increased size of the foregut endoderm
An increase in the size of the foregut endoderm.
Identifier: XPO:0129730
Synonyms: enlarged foregut endoderm
